Organism: Drosophila melanogaster
Source: ChIP-Atlas target genes
Method: ChIP-seq peaks within 1 kb of the transcription start site, averaged over public experiments; at most 1,000 genes are listed

Genes ranked by mean peak score (1000):
unc-5, H15, CG3036, ORY, elB, CG1907, Msp300, Sfp26Ad, Gpdh1, eyg, caup, srp, CG31038, CG17746, CG7991, noc, wnd, hth, mtgo, IntS6, Rtel1, mid, Lrch, CLIP-190, cnc,
CG5953, Rtnl1, bab2, Pak, trh, sgl, opa, CG31729, cact, CG4278, sax, Nop17l, dnt, rudhira, CG1578, Xe7, Atg17, Mettl3, KrT95D, oc, btd, tou, Nep7, CG4951, grh,
spg, Apc, CG2246, eIF2Bbeta, Ugalt, pnt, Sesn, CG46429, Gug, CG6983, CG33090, Dys, tsh, mmy, pnut, cwo, lbe, dbo, DCP2, CG4496, gish, Eip78C, Dsp1, CG9921, Mbs,
Diap1, Ntan1, sktl, Irk1, Remo, Cbl, apt, Kdm2, AGO2, aop, CG6006, CG5455, rib, Hr96, EMC6, ex, Ptx1, Samuel, spi, cbt, yuri, CG11050, Sulf1, Trpm, jp,
brwl, mam, kay, nub, sty, capt, Tango14, CG10098, Alh, cuff, CG13185, raw, Tsp97E, Cortactin, AnxB9, app, CG32100, chic, gkt, Mad, Btk, Mtl, CG5611, jim, stai,
lola, CG11629, CG1146, CG17834, Prosap, GstE12, Ndf, UGP, Svip, rgn, ReepA, Nup214, CG46385, Aldh, Set8, SNF4Agamma, Glys, CycA, CtBP, CG8031, Mhcl, Akt, CG6163, RhoGAP18B, CPT2,
RN-tre, Dr, svp, Vps33B, Fur1, Rab35, pbl, cad, osp, Flo1, CG30466, Fili, caps, puc, Panx, CG9485, pdm2, CG5938, CG5934, Mob2, Tmem18, Dyb, DUBAI, Rh5, nebu,
ftz-f1, knrl, Or88a, CG12402, chinmo, sm, E5, LPCAT, corto, Eip75B, bchs, Der-1, L, abd-A, l(2)k01209, cnk, mirr, Hr3, CG46321, Pi3K92E, Syp, CG13907, px, unc-4, Idgf6,
CG10600, NetA, Bcat, Zip99C, CG34133, upd2, ash2, Usp5, BtbVII, PolrMT, CG14339, crp, sba, chif, CG31141, yata, ATPsyngamma, Vsx2, IP3K1, CG8468, ps, FER, jvl, sima, IP3K2,
jar, fru, PPP1R15, PGRP-LA, Ctps, CG45071, pnr, Moe, Hsp70Ba, Jupiter, ap, CAP, CG8003, CG32066, Glut4EF, atl, Wsck, Mef2, ced-6, mub, SoxN, ctrip, cpo, grn, Liprin-gamma,
Rab7, Epp, Imp, CG9932, nero, CG1910, shn, dlt, alpha-Spec, Cdc37, CG43736, CG14434, Tob, Men, CG10631, Tbc1d8-9, CG32436, Cul3, Toll-7, mus312, mrva, Cyp6v1, CG42307, CG6287, pum,
Su(z)2, Gdi, gzl, Psc, RhoGEF2, CG4297, hppy, Sin3A, Pgant1, how, Eip74EF, Gs2, bin3, Non2, Mrtf, en, Lnk, Glyp, CG4259, mor, Hel89B, sea, spri, rdgBbeta, tai,
TTLL4B, mlt, CG10492, PAN3, dos, vg, shot, gem, CG46319, CG42663, CG2211, kst, Spn27A, Drsl6, Drsl1, CG34310, wg, skd, H, ct, Pino, scrib, CG9743, CG5151, Svil,
Mkp3, CG8635, Dolk, Snoo, Npc2b, kto, fray, CG7694, qm, Srp19, mi, RabX1, velo, Ziz, Sbds, Polr1D, ttk, CG13631, CG12290, CG8026, CG45085, arr, aus, dpa, didum,
Sik3, CG42855, bun, orion, fwd, larp, lbk, Vti1b, Vha100-2, CG10731, Rac2, Tret1-1, CG32032, pdm3, Nost, MFS10, lolal, CG10914, fal, CG9837, Nedd4, bi, CG6340, Mondo, Lk6,
alpha-Est8, shg, cpa, Rab32, CG17544, zf30C, Tnks, RASSF8, mxt, CG11927, Tollo, TER94, Trl, fra, Ire1, Mrm2, slim, Ttd14, smp-30, mura, RnpS1, GstD1, Reg-2, Oatp74D, CG6333,
CG31705, otp, Nt5b, CG13784, Sox14, CG3744, CG31381, CG11089, Hnf4, CG14710, CG32816, CG2991, GstT4, CG12725, Synd, inv, mbt, eIF3j, sws, Scsalpha2, CG13917, Exn, Eip63E, CG7737, KP78b,
KP78a, Syx1A, CG10694, CG33695, ACOX1, sbb, Pde8, Dd, CG1486, zfh1, msi, vir, Ice1, Desat1, NFAT, Syx13, Hexo2, salm, CG9663, SPoCk, puf, CG4882, CG2162, CycE, CG7785,
cno, whd, chrb, Nup153, CG9784, CG2641, for, rogdi, Src64B, HDAC1, alpha-Est3, alpha-Est2, MRP, CG8993, CG1317, Trp1, CG6420, CG14244, vri, puml, TTLL12, CG42747, Tsp96F, SppL, Itgbn,
ush, fry, AGO1, CG15399, nes, Bet1, Hsp70Ab, Hsp70Aa, hang, AnxB11, mtTFB1, Ccdc56, CG11658, spz, lilli, NTPase, pds5, Mppe, Mdh2, CG7168, ss, dap, PIG-U, CG13097, Cdep,
eIF3b, Patronin, rtv, Dlic, robo1, sky, CG43739, Pcd, CG34296, sqh, dtn, Rpn8, pes, CG32369, CG9399, Pax, pxb, Dyrk2, ome, CG13476, cyst, PyK, Polr3F, cora, CG7255,
ERR, Atg18a, Dfd, CG1271, pAbp, fz2, Vsx1, Girdin, MnM, Meltrin, Cerk, U4-U6-60K, CG7564, brk, sr, Mtch, Mkp, CG34140, CG5886, CG14545, Nnf1a, HnRNP-K, CG4768, E2f1, CG8539,
disco-r, retn, Rtca, CG4199, fl(2)d, CG13339, Gale, dop, mnb, CG6788, Fkbp14, CG46395, udd, Cul4, CG13252, bip1, CG3961, ph-p, Atet, LRP1, CG14757, FAM21, CG11180, SCAP, Axs,
Gadd45, Timp, Smyd4-3, erm, CG3407, bbx, Naprt, Fer2LCH, Fer1HCH, firl, Smg5, Hyls1, InR, Rcd5, CG11593, Lim1, Gdap2, CG8306, sqz, CG7536, Ada3, Atpalpha, mab-21, ems, rho,
ckn, aPKC, NK7.1, Tep4, CG8155, Arf6, Lrrk, kek1, l(2)34Fd, Rab14, Best1, dikar, betaTub60D, CG2258, tara, CrebB, scf, Usp30, CG16721, mahj, PTP-ER, miple2, Hipk, Dif, Grip71,
Faf2, zormin, Ero1L, brat, Nadk1a, CG42507, Wdr92, Prestin, vir-1, Pih1D1, Ae2, pre-mod(mdg4)-Z, pre-mod(mdg4)-T, pre-mod(mdg4)-P, pre-mod(mdg4)-L, pre-mod(mdg4)-K, pre-mod(mdg4)-J, pre-mod(mdg4)-I, pre-mod(mdg4)-H, pre-mod(mdg4)-G, pre-mod(mdg4)-B, Wdr62, CG31075, CG2747, CG1764,
CG3386, Cypl, Uba1, CG9003, CG5004, CG34228, Reg-5, Ptp61F, 312, MBD-like, AP-1mu, hdly, CG12093, CG10433, Atg2, Ppcs, gb, GstO3, CG5815, C1GalTA, Nepl20, Nepl19, CG12768, sno, REG,
CG6845, psq, CG10949, Arpc2, tey, CG1640, wkd, CG9171, CG2691, RasGAP1, par-1, Sema5c, Lkb1, CG9588, CG31145, CG32407, PXo, lbl, RpS19b, CG5854, Sox21b, CG3408, Pgk, Hsp70Bb, Orp8,
CG33298, Bacc, eIF4A, vib, Cdc14, Ubc6, orb2, Sur-8, GNBP3, CG43783, loco, vvl, REPTOR, nmo, Pop4, UbcE2H, Smyd3, CG8405, kni, retm, frj, Kap3, CG34348, Socs36E, Hph,
Enoph, tws, subdued, Idh, CG3529, Not1, Nt5c, mRF1, CG9426, CG7326, Dora, bisc, PDZ-GEF, CG32264, CG12446, Idgf3, CG33229, robo2, CG43110, CG31076, Adk3, Mrp4, His4:CG33909, His4:CG33905, His4:CG33903,
His4:CG33901, His4:CG33889, His4:CG33887, His4:CG33885, His4:CG33883, His4:CG31611, His3:CG33866, His3:CG33863, His3:CG33860, His3:CG33857, His3:CG33854, His3:CG33851, His3:CG33848, His3:CG33845, His3:CG33842, His3:CG33839, His3:CG33836, His3:CG33833, His3:CG33815, His3:CG33812, His3:CG33809, His3:CG33806, His3:CG33803, His3:CG31613, Tango5,
Thor, CG8838, Camp, aru, syd, Srp9, Camta, Sobp, Ypel, ATPsyndelta, Tsp42Ee, Tsp42Ed, Prx2, CG32425, CG1090, CG30278, Ugt302C1, TfIIFbeta, Prat, Ssdp, put, Cyp309a1, CG9304, CG13124, ths,
Ir48c, aralar1, CG31683, CG18858, CG13671, Arl5, CG5707, Pdp1, MED8, CG8929, Abd-B, Pp2B-14D, Uev1A, Membrin, fng, sgg, nolo, CtsL1, CG42806, CG10543, CG13204, Sirt1, Sf3a1, Irc, DnaJ-H,
D19B, CG43293, ATP8B, CG14253, Gycbeta100B, wun, Ncc69, Dscam1, Mnr, RhoGAP15B, CG13001, Fit1, CG14995, wb, Fim, CG5445, CG13891, CG31522, rush, CG14502, Tlk, Rala, wdb, pins, Pdrg1,
Pal1, Fbl6, mei-W68, Ptp99A, Nuak, CG30491, CG17985, scny, Hgsnat, CG4041, Lar, RpS28a, Mgat2, Axn, Jasper, CIA30, CG7601, CG15528, tna, Trf2, mtd, CG2924, vn, fz, TP53INP,
Cdk4, dgt6, Vha100-1, cv, PGAP1, Esyt2, Cul5, Bicra, CG5290, moody, Hers, tmod, scyl, LanA, CG31687, Ppn, Diedel, CG2310, Cdc23, bbg, PRL-1, CG46309, ben, MEP-1, sd,
TMEM216, Kank, His2B:CG33868, His2A:CG33865, His2A:CG33862, His2A:CG33850, His2A:CG33847, His2A:CG33844, His2A:CG33841, His2A:CG33838, His2A:CG33835, His2A:CG33832, His1:CG33864, His1:CG33852, His1:CG33849, His1:CG33846, His1:CG33843, His1:CG33840, His1:CG33837, His1:CG33813, His1:CG33807, His1:CG33804, His1:CG33801, His1:CG31617, Cks85A,
CG9586, pyd, Su(H), CIAPIN1, norpA, HipHop, CG14073, Tep3, Tep2, E(spl)m3-HLH, Ctns, msps, ZnT41F, CG5653, CG5021, His3:CG33830, His3:CG33827, His3:CG33824, His3:CG33821, His3:CG33818, jumu, Nup54, CG8668, CG43204, CG31337,
CG12375, sick, mv, SCOT, Pdk1, RhoL, LamC, Lipt2, CG7685, CG14650, CG13085, Alp12, Cyt-c-d, CG31808, CG1896, Tbca, c(2)M, GMF, galectin, CG33791, CG18170, CG12104, Sema2a, Rbfox1, CG31689,
Indy, mrj, SLC5A11, CG8419, numb, GABPI, Letm1, Ir60b, smash, CG10365, CG10383, Pcl, Hsf, mod(mdg4), Plp, BTBD9, Atg8a, cindr, Doc2, Cph, vimar, Sap47, CG30156, CG17002, CG8051

Factor: Aef1 (Adult enhancer factor 1)
